Organism: Mus musculus
Source: miEAA, NPInter mature

microRNAs (3):
- mmu-miR-3470a
- mmu-miR-692
- mmu-miR-669b-5p

microRNA set: Igsf6
